FOXA3 (forkhead box A3)
Homo sapiens, ChEA3 tissue library, other lower GI

Content: genes co-expressed with the factor in samples of this tissue

Co-expressed genes (300):
TFF3, CDX2, EFNA2, AC009014.3, ST14, LGALS4, PLEKHG6, MISP, MNX1, USH1C, MYH14, REG4, NEUROG3, AKAP1, VILL, NHERF1, DOK4, CYP2S1, NEURL1, SLC39A5, CDC42EP5, HNF4A, B3GNT3, CHP2, PLEKHA6,
LRP5, MMP15, CHRM4, CGN, CRYL1, DDC, ATOH1, PTK2B, MYO1D, CDHR5, PLCB3, REEP6, GATA5, CDK18, CEBPA, TMPRSS2, SRC, HNF1A, CARD10, AMN, MYO7B, MGAT4B, GPRIN2, FGFR4, ZNF511-PRAP1,
ITLN1, ABR, LMTK1, MYO18A, ISX, INAVA, ANO9, EFHD2, GUCD1, OGDH, SPINK4, TMEM176A, DHRS11, ARHGAP27, URAD, ACSS1, VIL1, GATA6, TMEM150B, SLC22A23, C2orf72, GPA33, SACK1E, CAMSAP3, PCK2,
MLXIPL, STARD10, NRARP, PRR15L, ESPN, PGM1, IL22RA1, TSPAN7, REPIN1, TMEM164, MAPK13, UCN3, MTMR11, PIK3C2B, C1orf115, PLXNA2, PRAG1, RPS6KA1, ITPKA, SPNS2, FAM3D, GNA11, LGALS2, EPS8L3, KCNK5,
GMDS, ZNF219, KHK, EXOC3, NECTIN1, DGAT1, ARHGEF10L, SLC25A5, ADAP1, EPHX2, GPD1, PITX2, AC007325.2, ENTPD6, PPP1R1A, TMEM176B, RFLNA, CRYBA2, EPHB2, SYNPO, GRK2, IL17RE, LRATD1, PPP1R1B, OTC,
SOWAHA, SLC9A3, TMT1B, CAMK2N1, SUCLG2, PTPRF, MUC2, HEPACAM2, PRAP1, HKDC1, PRKCD, CORO2A, PRDM16, ACSS2, FEV, INSM1, ACO2, TRIM14, KLC4, NR1I2, TPSG1, ERBB2, NHSL3, SOX9, RXRA,
GLTPD2, HEBP1, SIPA1L3, SLC6A7, AFG3L2, FOXA1, CMIP, MYO1A, ANPEP, VDR, DGKZ, DGKQ, TNFRSF14, ERICH4, MFN2, GRAMD4, PHGR1, ARHGEF16, CREB3L3, PRKCZ, ZFPM1, TPRN, FCGRT, DUSP16, NKX2-3,
WNK2, NPY4R2, FA2H, RAP1GAP, FABP1, ILRUN, CHMP4B, HMGA1, TMEM82, EPPK1, SCAMP5, SLC45A3, GPR142, ITM2C, RAPGEFL1, C1orf116, MINK1, NAGS, KIF1C, STK11, GSTA1, SMIM24, SEPHS2, MOGAT2, TJP2,
SDHB, ACVR1B, DCAF11, BCAS1, TMEM238, CEP170B, NHSL1, B3GNT8, TSPAN3, CRAT, SLC27A2, NPC1L1, CDHR2, FBP1, NGEF, CYP27A1, HDGF, SCT, HECTD3, CAMK2G, TPRG1L, HEPH, PKLR, SEMA4G, PTGER4,
JADE2, TMEM253, SDHA, NPY4R, MYO5B, GATA4, PRXL2B, GALNT12, TSPAN8, DHRS7C, ACADS, VIPR1, SYT13, PADI2, FGFR3, RNF19B, EXOC3L4, TRIM15, TRIM21, CCL15, RNF43, UQCRC2, PPP1R14D, HPCAL1, RBP2,
CRACD, SDC1, FCAMR, FOXP4, GPR35, EFNB1, TNFRSF11A, AC243734.1, GNG13, ACY3, MMP28, CCL25, DLG3, CENPVL3, PLEKHA7, PTPRH, ITPK1, NET1, CALM3, ARRB2, CERK, UNC5CL, PNLIPRP2, EPS8L2, CKMT1A,
HMGCS2, ARHGEF18, EPCAM, MYRF, MYO15B, KBTBD11, ACOX2, ALDH18A1, MICALL2, BAHCC1, S100A14, PPIF, TNIK, ESRRA, CLRN3, SACK1G, NIPSNAP1, CEBPG, ATP5F1B, TMEM45B, ANKS4B, GALNT8, ACAA2, UQCRFS1, THRA
